Organism: Caenorhabditis elegans
Source: WormEnrichr library Phenotypes WormBase 2018
Set type: genes associated with a phenotype

Genes (27):
- plc-1 (1-phosphatidylinositol 4,5-bisphosphate phosphodiesterase epsilon-1;Phosphoinositide phospholipase C)
- fln-1 (Calponin-homology (CH) domain-containing protein;FiLamiN (actin binding protein) homolog)
- ipp-5 (inositol-polyphosphate 5-phosphatase;putative type I inositol 1,4,5-trisphosphate 5-phosphatase)
- dlg-1 (Disks large homolog 1)
- fog-2 (F-box domain-containing protein)
- itr-1 (Inositol 1,4,5-trisphosphate receptor itr-1)
- nhr-6 (Nuclear hormone receptor family member nhr-6)
- hlh-29 (BHLH domain-containing protein)
- vab-1 (Ephrin receptor 1)
- lev-11 (Levamisole resistant protein 11;Tropomyosin;Tropomyosin isoforms a/b/d/f;Tropomyosin isoforms c/e)
- rnr-2 (Ribonucleoside-diphosphate reductase small chain)
- ego-1 (RNA-directed RNA polymerase)
- let-413 (PDZ domain-containing protein;Protein Scribble homolog let-413)
- lfe-2 (Inositol-trisphosphate 3-kinase homolog)
- ten-1 (EGF-like domain-containing protein;Teneurin-1;Tox-GHH domain-containing protein)
- tln-1 (FERM domain-containing protein;I/LWEQ domain-containing protein;Talin central domain-containing protein)
- vav-1 (Protein vav;Protein vav-1)
- rho-1 (Ras-like GTP-binding protein rhoA)
- let-23 (Receptor tyrosine-protein kinase let-23;receptor protein-tyrosine kinase)
- plc-3 (1-phosphatidylinositol 4,5-bisphosphate phosphodiesterase gamma plc-3)
- rme-2 (EGF-like domain-containing protein)
- par-3 (PDZ domain-containing protein;Partitioning defective protein 3)
- tbb-2 (Tubulin beta-2 chain)
- egg-1 (LDL receptor repeat-containing protein egg-1)
- vha-8 (V-type proton ATPase subunit E)
- cyb-3 (G2/mitotic-specific cyclin-B3)
- pat-10 (EF-hand domain-containing protein)

Gene set: ovulation variant WBPhenotype:0000666
